negative regulation of receptor-mediated endocytosis
Mus musculus, Gene Ontology annotations

Any process that stops, prevents, or reduces the frequency, rate or extent of receptor mediated endocytosis, the uptake of external materials by cells, utilizing receptors to ensure specificity of transport.

Identifier: GO:0048261
Synonyms: down regulation of receptor mediated endocytosis; down-regulation of receptor mediated endocytosis; downregulation of receptor mediated endocytosis; negative regulation of receptor mediated endocytosis
Parent terms: is a negative regulation of endocytosis; is a regulation of receptor-mediated endocytosis
Regulates: negatively regulates receptor-mediated endocytosis
Child terms with annotated genes: negative regulation of receptor internalization (17); negative regulation of clathrin-dependent endocytosis (5); negative regulation of receptor-mediated endocytosis involved in cholesterol transport (2)
Aspect: biological process
Evidence codes: IEA electronic annotation; IMP mutant phenotype; ISO sequence orthology

Genes annotated directly (3):
- Apoc3 (apolipoprotein C-III): involved in, ISO
- Picalm (phosphatidylinositol binding clathrin assembly protein): involved in, ISO
- Rabgef1 (RAB guanine nucleotide exchange factor (GEF) 1): acts upstream of or within, IMP (negatively regulates receptor-mediated endocytosis) PMID:16533754

Genes annotated directly: involved in, IEA; ISO (4):
Adipoq, Apoc1, Apoc2, B2m

Further genes annotated to more specific terms (22):
Abca2 Ankrd13a Ankrd13b Ankrd13d Anxa2 Atxn2 Dlg4 Fmr1 Lrpap1 Lrrtm1 Lrrtm2 Mtmr2 Necab2 Neu3 Pcsk9 Rin3 Sdcbp Sh3gl3 Syt11 Ubqln2 Unc119 Wdr54
